# gamma-aminobutyric acid transmembrane transporter activity

Organism: Arabidopsis thaliana
Source: Gene Ontology annotations
Aspect: molecular function
Evidence codes: IBA biological aspect of ancestor; IDA direct assay; IMP mutant phenotype

Enables the transfer of gamma-aminobutyric acid from one side of a membrane to the other. Gamma-aminobutyric acid is 4-aminobutyrate (GABA).

Genes annotated directly (2):
- AT1G08230 (Transmembrane amino acid transporter family protein): enables, IDA PMID:16407306; IBA
- BAT1: enables, IMP PMID:21501262

Identifier: GO:0015185
Synonyms: 4-aminobutanoate transporter activity; 4-aminobutyrate transporter activity; GABA transporter activity
Parent terms: is a amino acid transmembrane transporter activity; is a carboxylic acid transmembrane transporter activity
